HP_ABNORMAL_CIRCULATING_GLUTAMINE_CONCENTRATION
Homo sapiens, MSigDB 2026.2.Hs, Human Phenotype Ontology

Abnormal circulating glutamine concentration. Any deviation from the normal concentration of glutamine in the blood circulation. []

Exact source: HP:0010903

Members (14):
SLC25A13, LIPT1, OTC, SLC7A7, ASL, CA5A, PCK1, GLUL, PCK2, NAGS, GLS, TALDO1, ASS1, COX16
